Gene list: NFKBIB
Species: Homo sapiens
Database: Harmonizome dataset Pathway Commons Protein-Protein Interactions
Description: nuclear factor of kappa light polypeptide gene enhancer in B-cells inhibitor, beta. The protein encoded by this gene belongs to the NF-kappa-B inhibitor family, which inhibit NF-kappa-B by complexing with, and trapping it in the cytoplasm. Phosphorylation of serine residues on these proteins by kinases marks them for destruction via the ubiquitination pathway, thereby allowing activation of the NF-kappa-B, which translocates to the nucleus to function as a transcription factor. Alternatively spliced transcript variants have been found for this gene.[provided by RefSeq, Jul 2011] (NCBI Entrez Gene Database, 4793)
Link: http://www.ncbi.nlm.nih.gov/gene/4793
Set type: interacting protein
Association: protein-protein associations from low-throughput or high-throughput protein-protein interaction data
Measurement: association by data aggregation

Genes (99):
IARS1, COMMD1, EPRS1, HSP90AB1, TSPAN1, RELA, HSPA8, NUCLEOLIN, IQGAP2, SRPRB, BRAP, TNIP2, TBP, IKBKB, ESR2, HSPA1L, GIT2, ACTG1, TUBA3C, REL, GLG1, BTRC, POLR1D, POLR2H, HSPA5,
TUBA1A, TUBB, VCP, GTF2I, BAG2, DNAJA3, POLR1A, IKBKG, IQGAP1, APP, RPL35A, NGFR, ZBTB7A, POLR1G, S100A8, CCDC28A, KPNA3, DSP, POLR1E, RPL6, POLR1C, RPS13, NCOR2, HNF1A, HSPA9,
HNF4A, UBB, FBXW11, RPL7, NFKBIE, NKIRAS2, MYO9A, SKP1, MYC, NFKB1, BAK1, TIMM50, RXRA, CHUK, POLR1B, CALM1, MAP3K8, SFPQ, RPL30, NFKB2, LRPPRC, RELB, PPARG, HNRNPM, CLTC,
KIF18A, HNRNPU, CUL1, SLPI, BAG3, UBC, RPL11, POLR2L, CDC25A, MCC, MTIF2, NKIRAS1, CSNK2A1, NFKBIA, MAX, EXOC4, RASAL2, RPLP0P6, PDCD2, LYZ, HSP90AA1, POLR1H, DDX3X, KPNA2
